microRNA set: integrin biosynthetic process (GO:0045112)
Species: Homo sapiens
Database: miEAA, GO Annotations indirect mature

microRNAs (31):
hsa-miR-1233-5p, hsa-miR-125a-3p, hsa-miR-1273h-5p, hsa-miR-143-3p, hsa-miR-145-5p, hsa-miR-149-3p, hsa-miR-26b-5p, hsa-miR-29b-1-5p, hsa-miR-29b-3p, hsa-miR-30b-3p, hsa-miR-3689a-3p, hsa-miR-3689b-3p, hsa-miR-3689c, hsa-miR-3934-5p, hsa-miR-4434, hsa-miR-4516, hsa-miR-4728-5p, hsa-miR-543, hsa-miR-5703, hsa-miR-6760-5p, hsa-miR-6778-5p, hsa-miR-6779-5p, hsa-miR-6780a-5p, hsa-miR-6785-5p, hsa-miR-6799-5p,
hsa-miR-6825-5p, hsa-miR-6878-5p, hsa-miR-6883-5p, hsa-miR-7106-5p, hsa-miR-744-5p, hsa-miR-764
